Follicular Dendritic cell:Spleen
Homo sapiens, Enrichr library CellMarker Augmented 2021

Set type: marker genes of a cell type
Resource: http://biocc.hrbmu.edu.cn/CellMarker/

Genes (101):
ADGRE3 AIF1 ARHGAP30 ARHGAP9 BIN2 BTK C11orf21 CD180 CD1C CD244 CD300A CD300LB CD300LF CD37 CD48 CD52 CD53 CD84 CD86 CFP CLEC12A CLEC17A CR1 CSF2RB CSF3R
CYBB CYTH4 CYTIP DOK2 DPEP2 EVI2B FCER2 FCGR2B FCGR2C FCN1 FGD2 FGR GAPT GMFG GPR65 HCK HK3 HVCN1 IGHD IGSF6 IKZF1 IL10RA ITGAL ITGAM ITGAX
JAML LAT2 LCP2 LILRA1 LILRA2 LILRA4 LILRB1 LILRB2 LRRC25 LST1 LY86 MNDA MPEG1 MS4A1 MS4A14 MYO1F MYO1G NAPSB NCF1 NCF1B NCF1C NCF4 NCKAP1L NFAM1 P2RX1
PARVG PIK3R5 PIK3R6 PLEK PSTPIP1 PTPRC RASGRP4 RNASE6 SASH3 SCIMP SIGLEC10 SIGLEC14 SIGLEC5 SLAMF1 SLAMF6 SNX20 SPI1 TAGAP TIPE2 TLR7 TLR8 TRAF3IP3 TYROBP VNN2 WAS
WDFY4
